microRNA set: long-term memory
Species: Homo sapiens
Database: miEAA, miRPathDB GO Biological process mature

microRNAs (4):
hsa-miR-199a-3p, hsa-miR-199a-5p, hsa-miR-212-3p, hsa-miR-130a-3p
